# negative regulation of SMAD protein signal transduction

Organism: Xenopus laevis
Source: Gene Ontology annotations
Aspect: biological process
Evidence codes: ISS sequence or structural similarity

Any process that decreases the rate, frequency or extent of the SMAD protein signaling pathway.

Genes annotated directly (1):
- pmepa1.L (prostate transmembrane protein, androgen induced 1 L homeolog): acts upstream of or within, ISS

Identifier: GO:0060392
Parent terms: is a regulation of SMAD protein signal transduction; is a negative regulation of transmembrane receptor protein serine/threonine kinase signaling pathway; is a negative regulation of intracellular signal transduction
Regulates: negatively regulates SMAD protein signal transduction
